Organism: Homo sapiens
Source: Enrichr library Rare Diseases AutoRIF ARCHS4 Predictions
Set type: genes associated with a disease
Resource: https://amp.pharm.mssm.edu/geneshot/

Genes (200):
MXRA7, COL16A1, RPS6KA3, SLC38A3, AGFG2, ITIH3, F5, NFIC, SLC39A14, NDST1, TLN1, HUWE1, CNOT12, CDC42BPB, PRODH2, CSRP1, RALGAPB, ATRN, COL27A1, WNK1, FKBP9, ACOX1, NOP9, ASGR1, ACTN1,
C1S, PRUNE2, NCKAP1, PTPRM, ALB, NID1, TEAD1, PDLIM5, PARVA, ITIH2, RREB1, SH3PXD2A, SEC23A, NEO1, ENTPD5, MST1P2, APOH, LAMC1, C3, MAPKBP1, ACSS3, TNS1, COBLL1, TBC1D8, SEC16A,
ZSWIM8, F7, FTCD, UGT2B10, SH3D19, VTN, AGT, VPS13D, PTPN3, ZC3H7B, SEC16B, MST1, SUPT6H, CHPF, KHNYN, F11, FNDC3B, PCSK6, TF, NFE2L1, MLXIPL, UBR4, TM9SF3, FGA, TNRC18,
LAMB2, SPTBN1, GPT2, SMLR1, FZD4, PPP1R12B, C2orf72, UGGT1, ERGIC1, F10, FGFR4, PGM5, RNF128, NOMO1, PLXNB2, DOCK1, PAH, FADS2, RALGAPA2, RRBP1, HDLBP, ASGR2, WDFY3, SNX33, C5,
OSBP, C1RL, PROC, RBP4, H6PD, CALD1, MAT1A, ECHDC2, LPP, CREB3L2, FGB, MACF1, SERPIND1, FGG, SERPINF2, DSP, CEMIP2, FRAS1, RP11-958N24.1, SERPINA5, NOMO2, MAN1A1, KIF1C, ABCC6, SEMA4G,
DAG1, LMOD1, LMTK2, CTNND1, KANK1, AFF4, NFAT5, C2, ATP2A2, PTK7, DVL3, MYH9, MYLK, TMEM63B, CACNA1C, TAOK2, NUMA1, GPR107, CNN1, AMBP, GLUD1, CGNL1, TJP1, NCOR2, HPN,
RNASE4, KIF13A, MAVS, PIPOX, TGOLN2, SMTN, IRAG1, A2M, LAMB1, LRP1, INTS3, SERPINA1, TAB3, ZHX3, CFI, PTPRK, PALLD, GJB1, A1CF, COL18A1, TMEM181, ALDH4A1, LRP5, FGL1, SVIL,
SLC12A4, KIAA1671, HGD, UTRN, F2, GTF3C1, SLC39A7, ADH6, TAGLN, MYL9, ARHGEF12, ATP2B4, MYORG, ARHGEF17, ITGA1, C4A, RP11-903H12.5, FMO5, KANK2, FLNA, EVC, HNF4A, CPB2, SETD7, ARHGAP35

Gene list: Prune belly syndrome
